Organism: Caenorhabditis elegans
Source: WormEnrichr library Coexpression Predicted GO Molecular Function 2018
Set type: genes predicted for the term from their co-expression with genes already linked to it

Genes (64):
- ags-3 (Activator of G protein signaling;TPR_REGION domain-containing protein;Tetratricopeptide repeat protein 28)
- arf-1 (ADP-ribosylation factor 1-like 2)
- arx-7 (Actin-related protein 2/3 complex subunit 5)
- ash-2 (B30.2/SPRY domain-containing protein;Set1/Ash2 histone methyltransferase complex subunit ash-2)
- bli-5 (Kunitz-type protein bli-5)
- C56E6.2 (Ras-related protein Rab-21)
- ceh-16 (Homeobox protein engrailed-like ceh-16)
- ceh-20 (Homeobox protein ceh-20)
- cfim-1 (Cleavage and polyadenylation specificity factor subunit 5)
- cks-1 (Cyclin-dependent kinases regulatory subunit)
- cst-1 (Serine/threonine-protein kinase cst-1 37kDa subunit)
- dct-1 (NIP3 homolog)
- dhhc-1 (Palmitoyltransferase)
- dpy-27 (Chromosome condensation protein dpy-27)
- dpy-30 (Dosage compensation protein dpy-30)
- dsh-1 (DiSHevelled related)
- elof-1 (Transcription elongation factor 1 homolog)
- epc-1 (Enhancer of polycomb-like protein)
- epg-9 (Autophagy-related protein 101)
- exc-9 (Cysteine-rich protein 1)
- F26D11.1 (Gluconokinase)
- fkb-1 (peptidylprolyl isomerase)
- fox-1 (Sex determination protein fox-1)
- gnrr-2 (G-protein coupled receptors family 1 profile domain-containing protein)
- goa-1 (Guanine nucleotide-binding protein G(o) subunit alpha)
- his-72 (Histone H3.3 type 2)
- hmg-1.2 (High mobility group protein 1.2)
- htz-1 (Histone H2A.V)
- ife-4 (Eukaryotic translation initiation factor 4E-4)
- let-381 (Forkhead box protein F)
- lgg-2 (Protein lgg;Protein lgg-2)
- lin-26 (Transcription factor lin-26)
- lin-40 (DIOX_N domain-containing protein;ELM2 domain-containing protein)
- lsm-3 (U6 snRNA-associated Sm-like protein LSm3)
- lsy-2 (Zinc finger protein lsy-2)
- lsy-22 (STI1 domain-containing protein)
- mbk-2 (Dual specificity tyrosine-phosphorylation-regulated kinase mbk-2)
- mdt-10 (Mediator of RNA polymerase II transcription subunit 10)
- mdt-18 (Mediator of RNA polymerase II transcription subunit 18)
- mgl-1 (G-protein coupled receptors family 3 profile domain-containing protein;putative metabotropic glutamate receptor mgl-1)
- mig-2 (Ras-related C3 botulinum toxin substrate 1;Signal recognition particle protein)
- nfyb-1 (Nuclear transcription factor Y subunit nfyb-1)
- nuaf-6 (Phytoene synthase)
- pbrm-1 (Bromo domain-containing protein;HMG box domain-containing protein)
- rabr-1 (RAB family)
- rgs-1 (RGS domain-containing protein;Regulator of G-protein signaling rgs-1)
- rib-2 (Exostosin-like-3 homolog)
- rnp-2 (RRM domain-containing protein)
- rpb-10 (DNA-directed RNA polymerases I, II, and III subunit RPABC5)
- rpb-12 (DNA-directed RNA polymerases I, II, and III subunit RPABC4)
- rpb-7 (DNA-directed RNA polymerase II subunit RPB7)
- rpoa-49 (RNA polymerase I associated factor, A49-like protein)
- rsp-4 (putative splicing factor, arginine/serine-rich 4)
- sek-3 (mitogen-activated protein kinase kinase)
- sms-2 (Phosphatidylcholine:ceramide cholinephosphotransferase 2)
- snr-1 (Small nuclear ribonucleoprotein Sm D3)
- snr-3 (Sm domain-containing protein;putative small nuclear ribonucleoprotein Sm D1)
- sox-2 (HMG box domain-containing protein;Transcription factor sox-2)
- sucl-1 (Succinate--CoA ligase)
- T10B5.4 (N-acetyltransferase domain-containing protein;aralkylamine N-acetyltransferase)
- vhl-1 (von Hippel-Lindau tumor suppressor homolog)
- Y48A6B.3 (Putative H/ACA ribonucleoprotein complex subunit 2-like protein)
- Y54E10A.10 (Ribosome production factor 2 homolog)
- Y54G11A.9 (Core domain-containing protein)

Gene list: N-acetyltransferase activity (GO:0008080)
